interleukin-11 receptor binding
Sus scrofa, Gene Ontology annotations

Binding to an interleukin-11 receptor.

Identifier: GO:0005142
Parent terms: is a cytokine receptor binding; is a growth factor receptor binding
Aspect: molecular function
Evidence codes: IEA electronic annotation

Genes annotated directly (1):
- IL11 (interleukin 11): enables, IEA
